Organism: Homo sapiens
Source: miEAA, NPInter mature

microRNAs (26):
- hsa-miR-128-3p
- hsa-miR-129-2-3p
- hsa-miR-135b-3p
- hsa-miR-145-3p
- hsa-miR-216a-3p
- hsa-miR-27a-3p
- hsa-miR-27b-3p
- hsa-miR-302c-3p
- hsa-miR-3159
- hsa-miR-320a-3p
- hsa-miR-320b
- hsa-miR-320c
- hsa-miR-320d
- hsa-miR-3681-3p
- hsa-miR-409-3p
- hsa-miR-4429
- hsa-miR-466
- hsa-miR-493-3p
- hsa-miR-494-3p
- hsa-miR-495-3p
- hsa-miR-501-3p
- hsa-miR-502-3p
- hsa-miR-548a-3p
- hsa-miR-548e-3p
- hsa-miR-548f-3p
- hsa-miR-5688

microRNA set: KCMF1
